# Blood_CT2_CD14 monocyte

Organism: Homo sapiens
Source: Harmonizome dataset HuBMAP ASCT+B Annotations
Set type: cell type
Association: gene-cell type associations from curated genetic association studies
Measurement: association by various assays and literature curation

Genes (12):
CD14, CST3, SELL, FCGR1A, S100A8, CD36, FCN1, VCAN, CD19, S100A9, NCAM1, CCR2

Link: http://purl.obolibrary.org/obo/CL_0001054
